Organism: Mus musculus (genes given as human orthologs)
Source: Harmonizome dataset MPO Gene-Phenotype Associations
Set type: phenotype
Association: gene-phenotype associations from phenotyping studies of knockout mice
Measurement: association by various assays depending on phenotype

Genes (17):
- BICC1 (BicC family RNA binding protein 1)
- CCDC39 (coiled-coil domain 39 molecular ruler complex subunit)
- CIROZ (ciliated left-right organizer protein containing ZP-N domains)
- DAW1 (dynein assembly factor with WD repeats 1)
- DCTN5 (dynactin subunit 5)
- DNAAF2 (dynein axonemal assembly factor 2)
- DNAAF3 (dynein axonemal assembly factor 3)
- DNAAF4 (dynein axonemal assembly factor 4)
- DNAH11 (dynein axonemal heavy chain 11)
- DNAH5 (dynein axonemal heavy chain 5)
- DNAI1 (dynein axonemal intermediate chain 1)
- DRC1 (dynein regulatory complex subunit 1)
- FOXJ1 (forkhead box J1)
- NEK8 (NIMA related kinase 8)
- ODAD2 (outer dynein arm docking complex subunit 2)
- ODAD3 (outer dynein arm docking complex subunit 3)
- PSKH1 (protein serine kinase H1)

Gene set: situs inversus totalis
A left-right reversal (or mirror reflection) of the anatomical location of the major thoracic and abdominal organs. (Human Phenotype Ontology, HP_0001696)
Link: http://www.informatics.jax.org/searches/Phat.cgi?id=MP:0011252
